GO term: regulation of mitochondrial translation
Species: Sus scrofa
Database: Gene Ontology annotations
Description: Any process that modulates the frequency, rate or extent of the chemical reactions and pathways resulting in the formation of proteins by the translation of mRNA in a mitochondrion.
Identifier: GO:0070129
Synonyms: regulation of mitochondrial protein anabolism; regulation of mitochondrial protein biosynthesis; regulation of mitochondrial protein formation; regulation of mitochondrial protein synthesis
Parent terms: is a regulation of translation; is a regulation of mitochondrial gene expression
Regulates: regulates mitochondrial translation
Child terms with annotated genes: negative regulation of mitochondrial translation (1); positive regulation of mitochondrial translation (13)
Aspect: biological process
Evidence codes: IBA biological aspect of ancestor; IEA electronic annotation

Genes annotated directly (1):
- LRPPRC (leucine rich pentatricopeptide repeat containing): involved in, IBA

Genes annotated directly: involved in, IEA (6):
ALKBH1 SHMT2 MTG2 MTG1 TACO1 NSUN3

Further genes annotated to more specific terms (13):
- DDX3X (DEAD-box helicase 3 X-linked)
- RPUSD3 (RNA pseudouridine synthase D3)
- SLC6A6 (solute carrier family 6 member 6)
- RMND1 (required for meiotic nuclear division 1 homolog)
- RPUSD4 (RNA pseudouridine synthase D4)
- UQCC2 (ubiquinol-cytochrome c reductase complex assembly factor 2)
- NFAT5 (nuclear factor of activated T cells 5)
- TRUB2 (TruB pseudouridine synthase family member 2)
- MPV17L2 (MPV17 mitochondrial inner membrane protein like 2)
- NGRN (neugrin, neurite outgrowth associated)
- FASTKD3 (FAST kinase domains 3)
- COA3 (cytochrome c oxidase assembly factor 3)
- MALSU1 (mitochondrial assembly of ribosomal large subunit 1)
